GO term: positive regulation of spermidine biosynthetic process
Species: Bos taurus
Database: Gene Ontology annotations
Description: Any process that activates or increases the frequency, rate or extent of spermidine biosynthetic process.
Identifier: GO:1901307
Synonyms: activation of spermidine anabolism; activation of spermidine biosynthesis; activation of spermidine formation; activation of spermidine synthesis; positive regulation of spermidine anabolism; positive regulation of spermidine biosynthesis
Parent terms: is a positive regulation of biosynthetic process; is a positive regulation of amine metabolic process; is a regulation of spermidine biosynthetic process
Regulates: positively regulates spermidine biosynthetic process
Aspect: biological process
Evidence codes: IEA electronic annotation

Genes annotated directly (1):
- PAOX (polyamine oxidase): involved in, IEA
